Phenotype: decreased protein localization to chromatin at stalled replication fork
Species: Schizosaccharomyces pombe
Database: PomBase single-locus phenotype annotations
Description: A cell phenotype observed in the vegetative growth phase of the life cycle in which the localization of a protein to chromatin at stalled replication forks is decreased.
Identifier: FYPO:0006321
Synonyms: decreased protein localisation to chromatin at stalled replication fork during vegetative growth; reduced protein localization to chromatin at stalled replication fork during vegetative growth
Parent terms: is a abnormal protein localization to chromatin during vegetative growth

Genes whose perturbation gives this phenotype (5):
- htb1 (histone H2B Htb1): htb1-K33Q (amino_acid_mutation, Not assayed or wild type, Chromatin immunoprecipitation experiment) PMID:31262821
- clr6 (class 1 histone deacetylase Clr6): clr6-1 (amino_acid_mutation, Not assayed or wild type, Chromatin immunoprecipitation experiment) PMID:31262821
- cds1 (replication checkpoint kinase cds1): cds1delta (deletion, Western blot assay) PMID:34108240
- pku70 (Ku domain protein Pku70): pku70delta (deletion, Chromatin immunoprecipitation experiment) PMID:29215009
- smc6 (Smc5-6 complex SMC P-loop ATPase subunit Smc6): smc6-74 (amino_acid_mutation, Not assayed or wild type, Chromatin immunoprecipitation experiment) PMID:19158664
